Relations of Homo sapiens IGSF3 in curated interaction databases, through Pathway Commons

IGSF3 interacts with ACE2 (BioGRID) [PMID 37499664]; ACTA2 (BioGRID) [PMID 33961781]; AMIGO1 (BioGRID) [PMID 33961781]; ARF6 (BioGRID) [PMID 34079125]; ARL14 (BioGRID) [PMID 35844135]; ARL4C (BioGRID) [PMID 35844135]; ATP1B1 (BioGRID) [PMID 33961781]; C11orf52 (BioGRID) [PMID 34079125]; CACNG1 (BioGRID) [PMID 33961781]; CAV1 (BioGRID) [PMID 34079125]; CD9 (IntAct) [PMID 26686862]; CDC42 (BioGRID) [PMID 31871319]; CDR2 (IntAct/BioGRID) [PMID 28514442, 33961781]; CEACAM8 (BioGRID) [PMID 33961781]; CFTR (IntAct) [PMID 36012204]; CGB3 (BioGRID) [PMID 33961781]; CGB5 (BioGRID) [PMID 33961781]; CGB8 (BioGRID) [PMID 33961781]; CLDN4 (BioGRID) [PMID 36237976]; DEFA1 (IntAct/BioGRID) [PMID 28514442, 33961781]; DEFA1B (IntAct/BioGRID) [PMID 28514442, 33961781]; DHFR2 (BioGRID) [PMID 33961781]; DYNLL1 (BioGRID) [PMID 33961781]; FBXO2 (BioGRID) [PMID 33961781]; FBXO6 (BioGRID) [PMID 22268729, 33961781].
IGSF3 interacts with GALNT10 (BioGRID) [PMID 33961781]; GAN (BioGRID) [PMID 26460568]; GP5 (BioGRID) [PMID 33961781]; H1-2 (IntAct/BioGRID) [PMID 30021884]; H2AP (BioGRID) [PMID 33961781]; H2BC21 (IntAct/BioGRID) [PMID 30021884]; H2BC5 (IntAct/BioGRID) [PMID 30021884]; H4C1 (IntAct/BioGRID) [PMID 30021884]; H4C11 (IntAct/BioGRID) [PMID 30021884]; H4C12 (IntAct/BioGRID) [PMID 30021884]; H4C13 (IntAct/BioGRID) [PMID 30021884]; H4C14 (IntAct/BioGRID) [PMID 30021884]; H4C15 (IntAct/BioGRID) [PMID 30021884]; H4C16 (IntAct/BioGRID) [PMID 30021884]; H4C2 (IntAct/BioGRID) [PMID 30021884]; H4C3 (IntAct/BioGRID) [PMID 30021884]; H4C4 (IntAct/BioGRID) [PMID 30021884]; H4C5 (IntAct/BioGRID) [PMID 30021884]; H4C6 (IntAct/BioGRID) [PMID 30021884]; H4C8 (IntAct/BioGRID) [PMID 30021884]; H4C9 (IntAct/BioGRID) [PMID 30021884]; HDLBP (IntAct/BioGRID) [PMID 30021884]; KCNJ2 (IntAct) [PMID 32541000]; KCNK1 (BioGRID) [PMID 33961781]; KCNK3 (IntAct) [PMID 36012204].
IGSF3 interacts with KRAS (BioGRID) [PMID 30639242, 34079125]; KTN1 (BioGRID) [PMID 33961781]; LAMTOR1 (BioGRID) [PMID 34079125]; LGALS1 (BioGRID) [PMID 33961781]; LGALS7 (BioGRID) [PMID 33961781]; LGALS7B (BioGRID) [PMID 33961781]; LGALS9 (IntAct/BioGRID) [PMID 26186194, 28514442, 33961781]; LYN (BioGRID) [PMID 34079125]; MYADM (BioGRID) [PMID 33961781]; NAALADL2 (IntAct/BioGRID) [PMID 26186194, 28514442, 33961781]; NEURL4 (IntAct) [PMID 29426014]; NR3C1 (BioGRID) [PMID 31182584]; NTRK1 (BioGRID) [PMID 25921289]; ONECUT1 (BIND) [PMID 14988562]; PICK1 (BioGRID) [PMID 33961781]; PSMD14 (BioGRID) [PMID 30745168]; RAB2A (BioGRID) [PMID 34079125]; RAB35 (BioGRID) [PMID 34079125]; RAB5C (BioGRID) [PMID 34079125]; RAC1 (BioGRID) [PMID 31871319]; RAC2 (BioGRID) [PMID 31871319]; RAC3 (BioGRID) [PMID 31871319]; RAN (IntAct/BioGRID) [PMID 30021884]; RHOA (BioGRID) [PMID 31871319]; RHOB (BioGRID) [PMID 31871319, 34079125].
IGSF3 interacts with RHOD (BioGRID) [PMID 31871319]; RHOF (BioGRID) [PMID 31871319]; RHOG (BioGRID) [PMID 31871319]; RHOH (BioGRID) [PMID 31871319]; RHOJ (BioGRID) [PMID 31871319]; RHOQ (BioGRID) [PMID 31871319]; RHOU (BioGRID) [PMID 31871319]; RNF4 (BioGRID) [PMID 29180619]; SPPL2B (IntAct/BioGRID) [PMID 28514442, 33961781]; ST14 (BioGRID) [PMID 33961781]; TGOLN2 (BioGRID) [PMID 35696571]; TMPRSS13 (BioGRID) [PMID 33961781]; TOP3B (BioGRID) [PMID 35748872]; TSPAN14 (IntAct) [PMID 26686862]; TSPAN15 (IntAct) [PMID 26686862]; TSPAN5 (IntAct) [PMID 26686862]; VIRMA (BioGRID) [PMID 29507755].